# heparan-alpha-glucosaminide N-acetyltransferase activity

Organism: Dictyostelium discoideum
Source: Gene Ontology annotations
Aspect: molecular function
Evidence codes: IBA biological aspect of ancestor

Catalysis of the reaction: alpha-D-glucosaminyl-[heparan sulfate](n) + acetyl-CoA = N-acetyl-alpha-D-glucosaminyl-[heparan sulfate](n) + CoA + H+.

Genes annotated directly (2):
- DDB_G0270192 (hypothetical protein): enables, IBA
- DDB_G0286315 (transmembrane protein): enables, IBA

Identifier: GO:0015019
Parent terms: is a N-acetyltransferase activity
